# Dnmt3a (DNA methyltransferase 3A)

Organism: Mus musculus
Source: ChIP-Atlas target genes
Method: ChIP-seq peaks within 1 kb of the transcription start site, averaged over public experiments; at most 1,000 genes are listed

Genes ranked by mean peak score (98):
Oasl1, Asmt, Vmn2r4, Sspn, Ifnz, Zfp268, Sfi1, Spata31e2, H4c1, H3c1, Dux, Zfp988, Tmem267, Clcn4, Elobl, Zfp978, Or13d1, Tlk2, Smarca5, Zfp984, Ppp2r5a, Zfp982, Thap1, Zfp990, Zfp991,
Potefam3b, Hjurp, A730008H23Rik, Zfp996, Zfp979, Gm8127, Cdv3, Ugt1a1, Skida1, Gm51573, H4f16, Gm3383, Zfp980, Zfyve9, Sumo1, Shox2, Ptpra, Fkbp3, Elp1, Cul1, Abitram, Acsl1, Potefam3e, Zfp799, Top1,
Rad18, Hmgxb4, H2bc13, H2ac13, Rgl1, Arpc5, Snrnp70, Zfp981, Plekha1, Xpot, Pabpc1, Nucleolin, Lap3, Cep55, Cbr4, Aldh18a1, Cep112, Tnpo1, Galnt7, Sgpl1, Nfe2, Potefam3a, Taf1d, Rpl30, Rex2,
Mios, Las1l, Ints12, Gstcd, Ccnq, Bkgd, Mrpl33, Lgalsl, Tasor, Lin54, Hoxa4, Fmc1, Appl2, Ywhae, Snd1, Zfp985, Sertad2, Kti12, Dnmt3b, Prdm16, Cdkn2c, Pten, Dnmt3l
